CD2AP
Homo sapiens, Enrichr library BioPlex 2017

Set type: proteins that physically interact with the named protein or belong to its complex
Resource: http://bioplex.hms.harvard.edu/

Genes (11):
ARHGAP44, CAPZA2, DACH2, MRPL12, RACGAP1, SETX, SH3KBP1, SLC25A41, STAP1, TAS2R7, TCP10L
